Compound: KETOROLAC
Species: Homo sapiens
Database: Probes & Drugs

Targets (21):
- CASP9 (caspase 9): biochemical pActivity 6.07
- ABCC4 (ATP binding cassette subfamily C member 4 (PEL blood group)): cellular pActivity 5.57
- PTGDS (prostaglandin D2 synthase): biochemical pActivity 6.64
- PTGS2 (prostaglandin-endoperoxide synthase 2): inhibitor; biochemical pActivity 5.57; cellular pActivity 6.37
- FABP1 (fatty acid binding protein 1): biochemical pActivity 4.94
- PAK1 (p21 (RAC1) activated kinase 1): cellular pActivity 4.44
- CDC42 (cell division cycle 42): cellular pActivity 5.7
- CASP4 (caspase 4): biochemical pActivity 6.07
- OPRM1 (opioid receptor mu 1): biochemical pActivity 8.89
- HTT (huntingtin): biochemical pActivity 5.4
- FABP2 (fatty acid binding protein 2): biochemical pActivity 4.64
- PTGS1 (prostaglandin-endoperoxide synthase 1): inhibitor; biochemical pActivity 7.11; cellular pActivity 7.89
- CHRM3 (cholinergic receptor muscarinic 3): biochemical pActivity 4.77
- BLM (BLM RecQ like helicase): biochemical pActivity 9.0
- CASP1 (caspase 1): biochemical pActivity 4.74
- RAB9A (RAB9A, member RAS oncogene family): biochemical pActivity 5.44
- RAC1 (Rac family small GTPase 1): cellular pActivity 5.7
- CASP5 (caspase 5): biochemical pActivity 6.0
- AKR1B1 (aldo-keto reductase family 1 member B): biochemical pActivity 5.21
- NPC1 (NPC intracellular cholesterol transporter 1): biochemical pActivity 4.99
- CASP3 (caspase 3): biochemical pActivity 5.6
